Pericardial Edema MP:0001787
Mus musculus, Enrichr library MGI Mammalian Phenotype Level 4 2024

Set type: genes associated with a phenotype
Resource: http://www.informatics.jax.org/

Genes (81):
Notch2, Epo, Tcea1, Tdg, Myl7, Itgav, Fuz, Rev3l, Abi1, Nprl3, Cdh2, Mrtfa, Adgrg6, Rasip1, Dll4, Por, Mapk7, Tal1, Hira, Kras, Apela, Grk2, Aip, Naca, C2cd3,
Pkp2, Mib1, Map3k7, Hacd2, Zfpm2, Tbx4, KIAA0586, Fbxw7, Ttn, Zfpm1, Dnmt3l, Dnaaf2, Baiap2, S1pr1, Eng, Cxadr, Flrt2, Cfl1, Shox2, Tbx2, Kif3a, Dync2li1, Has2, Ift46, Rad51d,
Tbx3, Rb1, Ube4b, Epor, Nkx2-5, Ago2, Rnf7, Foxh1, Pkn2, Intu, Fbxl5, Kdm6a, Pdgfra, Nodal, Hhex, Disp1, Cep20, Numb, Ccm2, Csnk2a1, Mir1a-2, Mrtfb, Flt4, Ift57, Nup133,
Bmp10, Cflar, Cep164, Smo, Sox7, Wnk1
